nonprogressive cerebellar ataxia with mental retardation
Drosophila melanogaster, Alliance of Genome Resources disease annotations

An autosomal dominant cerebellar ataxia that is characterized by early onset of nonprogressive cerebellar ataxia, developmental delay, intellectual impairment and cerebellar atrophy, and has material basis in autosomal dominant inheritance of mutation in the CAMTA1 gene.

Identifier: DOID:0050998
Synonyms: CAMTA1-related condition; CAMTA1-RELATED DISORDERS; CANPMR; CECBA; CEREBELLAR DYSFUNCTION WITH VARIABLE COGNITIVE AND BEHAVIORAL ABNORMALITIES; NONPROGRESSIVE CEREBELLAR ATAXIA WITH INTELLECTUAL DISABILITY
Parent terms: is a intellectual disability; is a autosomal dominant cerebellar ataxia
Evidence codes: IEA electronic annotation

Associated genes (1):
- Camta (Calmodulin-binding transcription activator): implicated via orthology, IEA based on CAMTA1 (Hsa)
